Set: trehalose biosynthetic process (GO:0005992)
Species: Drosophila melanogaster
Database: FlyEnrichr library GO Biological Process GeneRIF Predicted zscore
Set type: genes predicted for the term from their co-expression with genes already linked to it

Genes (102):
- 2mit (2mit)
- 5-HT2B (5-hydroxytryptamine (serotonin) receptor 2B)
- Ace (Acetylcholine esterase)
- Actbeta (Activin-beta)
- Alk (Anaplastic lymphoma kinase)
- alphaSnap (alpha Soluble NSF attachment protein)
- Amph (Amphiphysin)
- anchor (anchor)
- Aplip1 (APPL-interacting protein 1)
- Appl (beta amyloid protein precursor-like)
- Atpalpha (Na pump alpha subunit)
- bchs (blue cheese)
- bdl (borderless)
- brp (bruchpilot)
- Cadps (Calcium-dependent secretion activator)
- CaMKII (Calcium/calmodulin-dependent protein kinase II)
- CASK (CASK)
- Cds (CDP-diacylglycerol synthase)
- cmpy (crimpy)
- comt (comatose)
- Cow (Carrier of Wingless)
- cpo (couch potato)
- cpx (complexin)
- cry (cryptochrome)
- Csas (CMP-sialic acid synthase)
- csw (corkscrew)
- Dap160 (Dynamin associated protein 160)
- dlg1 (discs large 1)
- dnc (dunce)
- Dop1R2 (Dopamine 1-like receptor 2)
- Drep3 (DNA fragmentation factor-related protein 3)
- Dscam2 (Down syndrome cell adhesion molecule 2)
- eas (easily shocked)
- eIF4EHP (eukaryotic translation initiation factor 4E homologous protein)
- Eip93F (Ecdysone-induced protein 93F)
- fred (friend of echinoid)
- futsch (futsch)
- fwe (flower)
- Galphao (G protein alpha subunit o)
- Gfrl (Glial cell line-derived neurotrophic family receptor-like)
- Ggamma1 (G protein gamma subunit 1)
- gzl (godzilla E3 ubiquitin protein ligase)
- Hs3st-A (Heparan sulfate 3-O sulfotransferase-A)
- Irk2 (Inwardly rectifying potassium channel 2)
- jeb (jelly belly)
- lap (like-AP180)
- Lar (Leukocyte-antigen-related-like)
- Lgr1 (Leucine-rich repeat-containing G protein-coupled receptor 1)
- List (Lithium-inducible SLC6 transporter)
- LpR1 (Lipophorin receptor 1)
- Lrp4 (LDL receptor related protein 4)
- mei-P26 (meiotic P26)
- mGluR (metabotropic Glutamate Receptor)
- miple1 (midkine and pleiotrophin 1)
- Nep1 (Neprilysin 1)
- Nep3 (Neprilysin 3)
- Nep4 (Neprilysin 4)
- ninaB (neither inactivation nor afterpotential B)
- Nlg2 (Neuroligin 2)
- Nlg3 (Neuroligin 3)
- norpA (no receptor potential A)
- Nrx-1 (Neurexin 1)
- nSyb (neuronal Synaptobrevin)
- nwk (nervous wreck)
- Octalpha2R (alpha2-adrenergic-like octopamine receptor)
- Pde6 (Phosphodiesterase 6)
- Pdfr (Pigment-dispersing factor receptor)
- Pdp1 (PAR-domain protein 1)
- pHCl-1 (pH-sensitive chloride channel 1)
- Pka-C1 (Protein kinase, cAMP-dependent, catalytic subunit 1)
- Plc21C (Phospholipase C at 21C)
- ps (pasilla)
- Pur-alpha (Purine-rich binding protein-alpha)
- Rab3 (Rab3)
- Rbfox1 (RNA-binding Fox protein 1)
- Rbp (RIM-binding protein)
- rdgB (retinal degeneration B)
- rg (rugose)
- Rh7 (Rhodopsin 7)
- rut (rutabaga)
- Schip1 (Schwannomin interacting protein 1)
- sgg (shaggy)
- Shal (Shaker cognate l)
- shi (shibire)
- side (sidestep)
- Sik2 (Salt-inducible kinase 2)
- slgA (sluggish A)
- Snap25 (Synaptosomal-associated protein 25kDa)
- sNPF (short neuropeptide F precursor)
- SPR (Sex peptide receptor)
- stmA (stambha A)
- Syn (Synapsin)
- Syt1 (Synaptotagmin 1)
- Syt4 (Synaptotagmin 4)
- tau (tau)
- TkR99D (Tachykinin-like receptor at 99D)
- Tob (Transducer of ERBB2)
- tow (target of wingless)
- Tusp (tusp)
- unc-104 (uncoordinated-104)
- wit (wishful thinking)
- wkd (whacked)
